GO term: cochlear hair cell ribbon synapse
Species: Macaca mulatta
Database: Gene Ontology annotations
Description: A ribbon synpase of an auditory hair cell of the cochlear. These ribbon synapses contain spherical synaptic ribbons and lack and arciform density.
Identifier: GO:0098683
Parent terms: is a ribbon synapse
Aspect: cellular component
Evidence codes: IEA electronic annotation

Genes annotated directly (3):
- BSN (bassoon presynaptic cytomatrix protein): is active in, IEA
- CACNA1D (calcium voltage-gated channel subunit alpha1 D): is active in, IEA
- MYO6 (myosin VI): is active in, IEA
